Gene set: porphyrin-containing compound catabolic process
Species: Homo sapiens
Database: Harmonizome dataset GO Biological Process Annotations 2025
Description: The chemical reactions and pathways resulting in the breakdown of any member of a large group of derivatives or analogs of porphyrin. Porphyrin consists of a ring of four pyrrole nuclei linked each to the next at their alpha positions through a methine group. (Gene Ontology, GO_0006787)
Link: http://amigo.geneontology.org/amigo/term/GO:0006787
Set type: biological process
Association: gene-biological process associations from curated gene annotations
Measurement: association by literature curation

Genes (13):
- UGT1A1 (UDP glucuronosyltransferase family 1 member A1)
- SLCO1B1 (solute carrier organic anion transporter family member 1B1)
- HMOX1 (heme oxygenase 1)
- BLVRB (biliverdin reductase B)
- SLCO1B3 (solute carrier organic anion transporter family member 1B3)
- ABCC2 (ATP binding cassette subfamily C member 2)
- HMOX2 (heme oxygenase 2)
- BLVRA (biliverdin reductase A)
- UROD (uroporphyrinogen decarboxylase)
- ABCC1 (ATP binding cassette subfamily C member 1 (ABCC1 blood group))
- SLCO2B1 (solute carrier organic anion transporter family member 2B1)
- AMBP (alpha-1-microglobulin/bikunin precursor)
- UGT1A4 (UDP glucuronosyltransferase family 1 member A4)
